# response to bacterium

Organism: Dictyostelium discoideum
Source: Gene Ontology annotations
Aspect: biological process
Evidence codes: HEP high-throughput expression pattern; IDA direct assay; IEA electronic annotation; IMP mutant phenotype

Any process that results in a change in state or activity of a cell or an organism (in terms of movement, secretion, enzyme production, gene expression, etc.) as a result of a stimulus from a bacterium.

Genes annotated directly (102):
- hspE-1 (heat shock cognate protein Hsc70-2): acts upstream of or within, HEP PMID:19482547
- DDB_G0294629 (SET domain-containing protein): acts upstream of or within, HEP PMID:19482547
- rtnlc (reticulon family protein): involved in, IEA
- ndkC-2 (NDP kinase): acts upstream of or within, HEP PMID:19482547
- rpsA (40S ribosomal protein SA): acts upstream of or within, HEP PMID:19482547
- vacC (band 7 family protein): acts upstream of or within, HEP PMID:31823727
- fumH (fumarate hydratase): acts upstream of or within, HEP PMID:19482547
- DDB_G0278481 (UPF0027 family protein): acts upstream of or within, HEP PMID:31823727
- agnB (argonaut-like protein): acts upstream of or within, HEP PMID:31823727
- sodA (superoxide dismutase): acts upstream of or within, HEP PMID:19482547
- racH (Rho GTPase): acts upstream of or within, IMP PMID:17587329
- DDB_G0279649 (Arf GTPase activating protein): acts upstream of or within, IMP PMID:25189617
- efa1B (elongation factor 1 beta): acts upstream of or within, HEP PMID:19482547
- DDB_G0290997 (peptidase M16 family protein): acts upstream of or within, HEP PMID:19482547
- DDB_G0284409 (hypothetical protein): acts upstream of or within, HEP PMID:31823727
- DDB_G0290491 (MAP1-LC3 domain-containing protein): acts upstream of or within, HEP PMID:31823727
- dscA-2 (discoidin I, A chain): acts upstream of or within, HEP PMID:19482547
- mvpA (major vault protein): acts upstream of or within, HEP PMID:19482547
- cnrD (ubiquitin system component Cue domain containing protein): acts upstream of or within, HEP PMID:31823727
- DDB_G0286041 (hypothetical protein): acts upstream of or within, HEP PMID:31823727
- DDB_G0275815 (natural resistance-associated macrophage protein): acts upstream of or within, IMP PMID:22992462 | involved in, IDA PMID:27528008
- ndkC-1 (NDP kinase): acts upstream of or within, HEP PMID:19482547
- vatA (vacuolar H+-ATPase A subunit): acts upstream of or within, HEP PMID:19482547
- atp7a (P-type ATPase): involved in, IDA PMID:27528008
- coaA (actin binding protein): acts upstream of or within, HEP PMID:19482547
- tubB (beta tubulin): acts upstream of or within, HEP PMID:19482547
- DDB_G0281853 (hypothetical protein): acts upstream of or within, HEP PMID:31823727
- atg1 (ULK family protein kinase): involved in, IMP PMID:22575510
- cpiA (cystatin A1): acts upstream of or within, HEP PMID:19482547
- gpaE (G-protein subunit alpha 5): acts upstream of or within, IDA PMID:35544746
- pdi2 (protein disulfide isomerase): acts upstream of or within, HEP PMID:19482547
- glnA3 (glutamate-ammonia ligase): acts upstream of or within, HEP PMID:19482547
- corA (WD-40 repeat-containing protein): acts upstream of or within, HEP PMID:19482547
- DDB_G0278649 (hypothetical protein): acts upstream of or within, HEP PMID:31823727
- gpaB (G-protein subunit alpha 2): acts upstream of or within, IDA PMID:35544746
- pikC (phosphatidylinositol-4,5-diphosphate 3-kinase): acts upstream of or within, IMP PMID:21045112 | involved in, IEA
- pikH (Phosphatidylinositol 3-kinase): acts upstream of or within, IMP PMID:21045112
- rasY (Ras GTPase): acts upstream of or within, HEP PMID:31823727
- vacA (prohibitin domain-containing protein): acts upstream of or within, HEP PMID:31823727
- udpB (uridine phosphorylase): acts upstream of or within, HEP PMID:19482547
- cxeA (cytochrome c oxidase subunit V): acts upstream of or within, HEP PMID:19482547
- rdiA (hypothetical protein): acts upstream of or within, HEP PMID:19482547
- arpC (actin related protein 3): acts upstream of or within, HEP PMID:19482547
- cofB (hypothetical protein): acts upstream of or within, HEP PMID:19482547
- efbA (elongation factor 2): acts upstream of or within, HEP PMID:19482547
- nxnA (annexin VII): acts upstream of or within, HEP PMID:19482547
- corB (WD-40 repeat-containing protein): acts upstream of or within, IMP PMID:20071332
- dscE (discoidin II): acts upstream of or within, HEP PMID:19482547
- smt1 (hypothetical protein): acts upstream of or within, HEP PMID:19482547
- fttB (hypothetical protein): acts upstream of or within, HEP PMID:19482547
- DDB_G0279791 (hypothetical protein): involved in, IDA PMID:25772333
- DDB_G0269590 (P-type ATPase): involved in, IDA PMID:27528008
- hspE-2 (heat shock cognate protein Hsc70-2): acts upstream of or within, HEP PMID:19482547
- ndkM (NDP kinase): acts upstream of or within, HEP PMID:19482547
- p80 (endosomal membrane protein): involved in, IDA PMID:27528008
- vps4 (AAA ATPase domain-containing protein): acts upstream of or within, HEP PMID:31823727
- pikB (phosphatidylinositol-4,5-diphosphate 3-kinase): acts upstream of or within, IMP PMID:21045112 | involved in, IEA
- rps12 (40S ribosomal protein S12): acts upstream of or within, HEP PMID:19482547
- pikA (phosphatidylinositol-4,5-diphosphate 3-kinase): acts upstream of or within, IMP PMID:21045112 | involved in, IEA
- cofA (hypothetical protein): acts upstream of or within, HEP PMID:19482547
- rac1C (Rho GTPase): acts upstream of or within, HEP PMID:31823727
- rab1C (Rab GTPase): acts upstream of or within, HEP PMID:31823727
- pkiA (histidine triad family protein): acts upstream of or within, HEP PMID:19482547
- atg8 (autophagy protein 8): acts upstream of or within, HEP PMID:31823727
- ctxA (actin binding protein): acts upstream of or within, HEP PMID:19482547
- alrA (aldehyde reductase): acts upstream of or within, HEP PMID:19482547
- efaAI (elongation factor 1 alpha): acts upstream of or within, HEP PMID:19482547
- atg9 (autophagy protein 9): acts upstream of or within, IMP PMID:20070309; IMP PMID:22575510
- rpl21 (S60 ribosomal protein L21): acts upstream of or within, HEP PMID:19482547
- rasD (Ras GTPase): acts upstream of or within, HEP PMID:31823727
- aspS1 (aspartate-tRNA ligase): acts upstream of or within, HEP PMID:19482547
- dymA (dynamin like protein): acts upstream of or within, HEP PMID:31823727
- atg5 (autophagy protein 5): acts upstream of or within, HEP PMID:31823727
- DDB_G0270098 (PB1 domain-containing protein): acts upstream of or within, HEP PMID:31823727
- racA (Rho GTPase): acts upstream of or within, HEP PMID:31823727
- abcG10 (ABC transporter G family protein): acts upstream of or within, HEP PMID:31823727
- nramp1 (natural resistance-associated macrophage protein): acts upstream of or within, IMP PMID:16445684; HEP PMID:31823727
- dscA-1 (discoidin I, A chain): acts upstream of or within, HEP PMID:19482547
- DDB_G0279707 (hypothetical protein): acts upstream of or within, HEP PMID:31823727
- pikF (phosphatidylinositol 3-kinase): acts upstream of or within, IMP PMID:21045112
- eif3d (eIF-3 zeta): acts upstream of or within, HEP PMID:19482547
- rab8B (Rab GTPase): acts upstream of or within, HEP PMID:31823727
- racO (Rho GTPase): acts upstream of or within, HEP PMID:31823727
- vatB (vacuolar H+ ATPase B subunit): acts upstream of or within, HEP PMID:19482547
- litaf (hypothetical protein): acts upstream of or within, HEP PMID:31823727
- grlD (G-protein-coupled receptor family 3 protein 4): acts upstream of or within, IDA PMID:35544746
- dymB (dynamin B): acts upstream of or within, HEP PMID:31823727
- comA (actin binding protein): acts upstream of or within, HEP PMID:31823727
- rac1B (Rho GTPase): acts upstream of or within, HEP PMID:31823727
- DDB_G0269630 (TatD-related deoxyribonuclease): acts upstream of or within, HEP PMID:31823727
- pikG (phosphatidylinositol 3-kinase): acts upstream of or within, IMP PMID:21045112
- grlH (G-protein-coupled receptor family 3 protein 8): acts upstream of or within, IDA PMID:35544746
- omt6 (O-methyltransferase family 3 protein): acts upstream of or within, HEP PMID:19482547
- pefA (penta EF hand calcium binding protein): acts upstream of or within, HEP PMID:31823727
- atp1: involved in, IDA PMID:27528008
- acpB (subunit of heterodimeric actin capping protein cap32/34): acts upstream of or within, HEP PMID:19482547
- acpA (subunit of heterodimeric actin capping protein cap32/34): acts upstream of or within, HEP PMID:19482547
- DDB_G0271068 (hypothetical protein): acts upstream of or within, HEP PMID:31823727
- prsA (phosphoribosyl pyrophosphate synthetase): acts upstream of or within, HEP PMID:19482547
- rasZ (Ras GTPase): acts upstream of or within, HEP PMID:31823727
- vacB (prohibitin domain-containing protein): acts upstream of or within, IMP PMID:17587329; HEP PMID:31823727
- atg12 (autophagy protein 12): acts upstream of or within, HEP PMID:31823727

Further genes annotated to more specific terms (79):
DDB_G0270248, DDB_G0284339, alyA, plbF, noxC, DDB_G0275107, DDB_G0277537, hspA, pldZ, DDB_G0291113, DDB_G0292878, Dd5P4, poxA, erkB, DDB_G0286079, gchA, nagA, pip5k3, gaa, manA, V4-7, kil1, ptsA, alyB, DDB_G0279183,
sapA1, sr, tirA, tsg101, cprD, alyL, DDB_G0293014, cadA, sac1, osbH, plbE, DDB_G0282067, DDB_G0270074, DDB_G0281639, DDB_G0282153, DDB_G0291344, ctsD, alyC, DDB_G0283629, modA, DDB_G0274967, drkD, atg7, vps13F, ctsZ,
DDB_G0286651, sdhA, DDB_G0271242, sapA, phg1a, plbA, DDB_G0272785, erkA, gluA, DDB_G0268890, DDB_G0290971, DDB_G0270070, noxA, DDB_G0279713, rab14, cfaD, amyA, DDB_G0286307, pikD, DDB_G0290333, noxB, DDB_G0279705, DDB_G0286291, DDB_G0292508, ctsB,
alyD-2, grlL, lmpA, alyD-1

Identifier: GO:0009617
Synonyms: response to bacteria
Parent terms: is a response to other organism
Child terms with annotated genes: response to molecule of bacterial origin (2); detection of bacterium (2); defense response to bacterium (80); response to Gram-positive bacterium (4); response to Gram-negative bacterium (5)
